microRNA set: regulation of signaling (GO:0023051)
Species: Homo sapiens
Database: miEAA, GO Annotations indirect mature

microRNAs (23):
- hsa-let-7f-2-3p
- hsa-miR-1-3p
- hsa-miR-1185-1-3p
- hsa-miR-1185-2-3p
- hsa-miR-1277-5p
- hsa-miR-2054
- hsa-miR-219b-5p
- hsa-miR-27a-3p
- hsa-miR-27b-3p
- hsa-miR-3190-5p
- hsa-miR-335-5p
- hsa-miR-338-3p
- hsa-miR-3926
- hsa-miR-4433a-3p
- hsa-miR-4486
- hsa-miR-4649-5p
- hsa-miR-4768-3p
- hsa-miR-490-3p
- hsa-miR-548s
- hsa-miR-6729-5p
- hsa-miR-6849-3p
- hsa-miR-7851-3p
- hsa-miR-939-3p
